Organism: Danio rerio
Source: ZFIN single-gene phenotypes, by affected structure or process
Aspect: zebrafish anatomy

Genes whose perturbation gives this phenotype (2):
- edn1 (endothelin 1): (decreased amount) WT + MO1-edn1 ZDB-PUB-030304-18
- tmc2b (transmembrane channel-like 2b): (detection of mechanical stimulus involved in sensory perception of sound decreased occurrence) tmc2b<cwr8/cwr8> ZDB-PUB-171223-3

Phenotype: middle lateral line neuromast
Neuromast that is part of the middle lateral line. (Also see Anatomical Atlas entry for lateral line by T. Whitfield.)
Identifier: ZFA:0000939
Synonyms: neuromast middle; neuromasts middle
Parent terms: is a neuromast; part of middle lateral line
